Organism: Mus musculus
Source: Gene Ontology annotations
Aspect: molecular function
Evidence codes: IBA biological aspect of ancestor; IEA electronic annotation; IMP mutant phenotype; ISO sequence orthology; ISS sequence or structural similarity; TAS traceable author statement

Genes annotated directly (2):
- Nmt1 (N-myristoyltransferase 1): enables, TAS PMID:11527981; IMP PMID:15753093; IEA; ISS; 3 more
- Nmt2 (N-myristoyltransferase 2): enables, TAS PMID:11527981; IEA; ISS; IBA; 2 more

GO term: glycylpeptide N-tetradecanoyltransferase activity
Catalysis of the reaction: tetradecanoyl-CoA + glycyl-peptide = CoA + N-tetradecanoylglycyl-peptide.
Identifier: GO:0004379
Synonyms: N-myristoyltransferase activity
Parent terms: is a myristoyltransferase activity
